septin complex (GO:0031105)
Rattus norvegicus, miEAA, GO Annotations indirect mature

microRNAs (8):
- rno-let-7d-3p
- rno-miR-181b-5p
- rno-miR-23a-3p
- rno-miR-23b-3p
- rno-miR-290
- rno-miR-324-5p
- rno-miR-328a-3p
- rno-miR-382-5p
